Transcription factor: ZNF749 (zinc finger protein 749)
Species: Homo sapiens
Database: ChEA3 tissue library, endocrine glands
Content: genes co-expressed with the factor in samples of this tissue

Co-expressed genes (300):
OSR2, CDC20P1, RP11-409K15.1, MRPL50P2, HMGN2P27, MTCO2P15, RP11-272G22.2, RP11-277B15.1, TUBBP10, TUBB7P, RP11-972K6.1, PTTG2, RP11-570P14.1, RP11-820K3.2, SLC17A8, DAZAP2P1, RPL21P28, ERP29P1, RP11-555K12.2, AC008264.4, DEPDC5, RPSAP17, PMS2P5, RGPD4, RPS2P35,
RP11-196I18.3, CDK4P1, CDC20, TIGD5, RPL29P33, TRMT61B, RP11-211N8.3, RMI2, AC090804.1, KCTD21, RPS7P15, HSPE1P11, RP11-509M23.1, RPS2P52, OTX1, CTD-2192J16.24, RPL36AP26, C2orf80, RPL5P6, LRFN1, IMPG2, RPL21P131, CRYBB2, RP4-673D20.3, UPK3B,
CNGA1, ONECUT1, NSUN7, PATE4, RP11-180P8.5, SPIN4, RP11-313P13.4, CHCHD6, MIGA2, RFC2, BLOC1S4, RP11-79P5.3, AKR1D1, BSCL2, EEF1A1P42, RPL7AP31, POLE3, HNRNPCP4, GPR26, EEF1A1P38, YBEY, CCDC34, TPSB2, ZC3H18, FOXD2,
GLI4, RP11-326E7.1, RP11-104D3.2, TP53RK, RP11-393N4.2, RP11-477G18.1, IFI35, DPF2, PLA2G4D, AL022067.1, PDF, HOXA7, CCDC28B, CDT1, MTCO3P21, SPDYA, OTUB2, CTD-2583A14.9, RP11-166B2.1, CUL7, AC009060.2, TST, RP11-864G5.1, CFAP418, GTSE1,
GAP43, HMGN2, NUDT15, FNDC10, RPL31P7, CHCHD5, RPUSD2, COPS7A, GPRASP2, PTTG1, H2AZ1, FAM153A, HYCC1, PFDN1, USP9YP4, RPSAP69, INTS12, PEBP1P2, RPS9P1, EEF1B2P3, CTD-2369P2.12, CPSF3, SENP3-EIF4A1, LYAR, KBTBD8,
ZNF239, ASPSCR1, PEX11B, APOH, BANP, HDHD3, HMGN2P4, ACTR3C, DDT, RPS2P4, THNSL1, TRIM6, PCDHA5, TMEM126B, EXOSC3P1, MPST, LIN37, MAML3, ST20-MTHFS, C1orf52, DDX56, EXOSC3, SPMIP5, DNAH9, PSMA7,
RP1-182O16.1, OPA3, AC079753.4, MTHFS, CAVIN3, APEX2, RP11-6K23.1, ARL5C, PCDHA9, DLAT, PORCN, LEAP2, RPS2P46, CTNNBIP1, GPT2, RP11-597G23.1, RAD9B, RPL24P2, ZNF326, HSP90AA2P, CLNK, AC068044.1, MSI1, COMMD7, C8orf76,
CENPN, CLUL1, CCT7, TIRAP, TMEM132B, RPSAP49, ATG9A, RP11-16L9.1, ORC1, BCL7A, COA1, COX8A, UBIAD1, ANKRD10, RAB9A, RP11-44F14.1, MRPS26, SYNGR1, VSIR, VSX1, GINS2, COMMD8, LGSN, NADK2, WDR97,
ZBTB45, SLCO1A2, RP11-209M4.1, DCTN3, ARNT, MRFAP1L1, RPS7P10, STX1B, FAM234A, NDUFA11, FBXO5, FAU, PLPP5, RP11-364L4.1, CTD-2547L16.3, AC017081.1, AC017081.3, RHOF, SYT15, PHF20, ATG4B, CHKB-CPT1B, SHARPIN, H4C3, TGFB2,
SMC2, ZFAND4, HSPA9P1, CTB-159G17.3, BUD23, MIS18A, MED18, SIKE1, GOLPH3L, ZNF69, AC098614.2, ZNF816, MTND2P12, UQCC3, ZNF43, DSTNP2, TRPM6, WDR45, KRT10, SPSB4, ZNF19, ZNF417, AC024592.12, HSF2, PPIAL4A,
RIN1, HMGN2P17, CHCHD2P11, MRPS30, PCBD2, PRELID1, RP1-72A23.3, LYSMD4, NDUFS3, RP11-506B6.7, DPM3, NDUFS8, UQCR10, NDE1, SLC22A20P, FXN, FUT9, POPDC1, DHRS12, TRHDE, FAR2P2, FCAR, RP13-198D9.4, WDR12, PMS2P2,
POLR2A, WDHD1, KLHL27, ORAI1, MKRN9P, CCDC162P, DPYSL5, PRC1, RPS23P8, IFNLR1, SIVA1, FAM153CP, EIF2B3, A1BG, ZNF329, CTRC, BANF1P3, TMEM216, PMS2, TRIP10, RP11-231P20.2, ZNF432, MICOS10, TAS2R4, RP11-253E3.1
